TP53BP1 (tumor protein p53 binding protein 1) (part 3 of 3)
Homo sapiens, TFLink, small- and large-scale evidence

Targets, continued:
NEK1 RPH3AL KBTBD3 SAR1B LIN37 EIF3F IGF2BP2 C5orf24 SLC25A19 CCDC93 ZNF239 LGALSL SCFD2 MT2A PHLPP1 EIF5 DNM1L TRIP6 FBLIM1 INAVA PTP4A2 PIGP CSRP2 TPRG1L GPR139
INO80C LDLR UBE2E3 COL6A3 TSPYL4 HNRNPU FNBP1 RBM4B SNRPD1 LRRTM1 BCAT1 ELAPOR2 PACS2 HNRNPA0 ARHGAP19 OPRL1 BAG4 NUP210 METTL16 EML5 DNTTIP2 XPO7 TPX2 RBM15 MATCAP1
CYP46A1 NKIRAS2 SRXN1 NKD1 TULP3 REXO2 ATF7IP2 RBP1 GLB1 CEP152 GTF2IRD2B FSTL3 TSPAN2 RRM1 WBP1L SELENBP1 RAB22A NHLRC2 SVIL AK7 TGFBR1 BAK1 PIPOX CC2D1A UBE2K
B3GAT1 LHPP PRKRA IGF2BP1 CENPF PPP1CB GRK3 MMP25 LARGE2 EPHB4 ADAM9 NBPF26 SMARCD1 CAPNS1 ZNF227 TMEM253 MLEC LEO1 GLMN MAU2 UBN2 CFL2 AK1 SH2D3C PWP1
FAM117B MED26 S1PR2 TBCCD1 GDF15 DNAJC8 PFN4 GPX7 TSC1 RAB1A TUBGCP6 SMG9 MAPK4 TRAF1 STAMBP LIMS1 AHSA2P MCTS1 EID2B RAB3B SIRT3 REST CCZ1 SIMC1 UTS2B
FBXO3 TMEM187 INTS5 ARPC4-TTLL3 KIAA0232 PRICKLE4 SLC13A3 HSP90AA1 CLASP2 BCL9 TLCD4-RWDD3 RNLS ZNF888 ZNF665 ARV1 LAMTOR1 NBAS PSIP1 BET1 MEF2A ITGAV SS18L1 MSH5 APPL1 GGH
ZBTB43 TIMM8A CAPN14 MTUS1 CEP135 ZFP36L2 MT1X ABHD14B PARPBP RABGGTA DUSP14 R3HCC1L PSMB5 STX2 KLHL7 LSM5 HEXB AKR1B1 EXD2 SLC27A2 PPP1R14B COX4I1 ANKRD29 GJC1 HEBP1
S1PR1 GYS1 PAF1 DNAJC24 BAP1 HCFC1 TTYH1 CEP70 TMEM64 SAR1A JCAD CABCOCO1 PRMT6 TPD52 RPL24 NNAT TIMCC KIAA1143 SBDS COQ10B RAB20 MTREX RYR1 FLI1 MAIP1
ZNF670 ACOT11 IRF3 RSPH9 IL12B DNAJC27 NONO WDR13 MPV17L TBC1D8 TDP1 ATP5ME SLU7 RNF135 DZANK1 UBE2I CLDN16 SCRIB WAC TNKS2 ANXA5 PRPF6 TCIM CRELD2 PRMT7
SURF6 C4orf46 ARCN1 AANAT SEMA6C ZNF551 TMEM231 LMO4 DENND1A KDM5A C17orf100 ITGB8 SYDE2 CXCR4 SERPINE2 FGF11 CNOT6L PACSIN2 C19orf48P PPTC7 SHB CAMKMT ZBTB7A POLE2 PLD1
HACD1 KMT5B LASP1 MRPL17 CHST10 G6PD RPUSD2 HCN3 DENND6A NSUN5 TNPO2 H2AC12 GPR180 CTTNBP2 COL4A1 RGCC SLC66A3 TCEANC PPP6R1 SPIN4 CLNS1A FEZ1 PARP16 SNX15 DNASE2
FERMT2 TMTC4 SLC5A6 DPP4 PDS5A KIFBP JDP2 FUOM ZNF10 PERP CEP95 TENM4 PCYT2 HABP4 WNT5B TUBGCP4 TMCC3 WBP4 RAG1 SCD DNAJB11 BLTP1 GSKIP TUFM CALM3
MPPED2 FGFRL1 LRRN3 KEAP1 USP38 SLX4 CHMP2A ARF1 ENG CXorf38 ACSBG1 NSMCE4A PIGS TXNDC16 MCAT DDAH2 HNRNPC SYT1 TMEM184B ZC4H2 ZC3HC1 RGS11 NKX1-2 NXT1 ACAD8
PLEKHO1 INTS1 NUFIP1 ZNF552 DYRK3 RPS10 DIAPH3 CEBPG JSRP1 INPP5F KCNQ1 SYBU LYRM1 ZNF891 TMX2 RRP9 PPFIA1 NAF1 NDUFAB1 DRAP1 TRPC5 ATXN3 PEX3 NNMT SLC26A11
CTNNA2 HAT1 LPGAT1 HMGN2 NRIP1 FNDC4 PRH1 KIN BTK PGM3 STX16 DKK3 KYAT1 GDPD1 CACNB2 PHGDH ZNF713 NR4A1 PDHB RBBP6 CLPTM1 ZW10 PHF12 TLCD3A ZNF546
PLCG1 MPHOSPH6 TDP2 IRF7 NR1H3 ZBTB37 DNAJB6 ARNT2 BAD C19orf81 PPM1K YWHAH DYNLL2 POMT2 LCK RBM38 INTS7 STT3B PRCC MRPS25 LAMA4 YIPF7 TRAF2 DDHD2 SENP3
GPATCH2 MFF TPM1 CYP1A1 G6PC3 KPNA6 OSTF1 SMC1A TMEM92 MEMO1 ARHGEF19 ETNK2 POLE3 BCKDHB PALS1 PCDH17 RPS17 CD74 HECTD3 PICALM MTNAP1 SACK1E MAGED2 GDF9 RBBP4
PATL1 RPN2 UBE2N LMTK3 PPP1R3B DGAT1 SUGP1 GRHPR MIS18BP1 NOMO3 SF3B1 WDR4 SNRPA NAA40 MEX3B PFKL INO80D RNPEPL1 ABRAXAS1 EXO5 SERINC3 ACO2 CERS4 TAF5L ZNF136
ARID5A MYO5C SLC35A4 CHSY3 TBL1XR1 SGCB DDIT4 NUDT16 MYNN EEF1B2 ZKSCAN7 PTGR1 ZFP14 TLE3 SEC11C GEMIN2 EOGT MYO18A BECN1 ARMC6 DLC1 HEY2 DEDD RGS14 HP1BP3
CDCA5 PON1 EFNB3 PIF1 COX20 LFNG TMCO1 KLHDC3 UGGT2 SCN4B HESX1 NDUFB3 AIF1L GOSR1 SEM1 CHIT1 ZNF486 PTGER4 ABRACL SCG2 PSMA7 RPS7 NEIL3 SMIM14 JAK1
DR1 EEA1 STRBP SPTLC1 NSFL1C SBF1 CYYR1 SOSTDC1 CCDC124 PSD SUSD1 PURA TDRP ARAF MSMP TRIM46 THAP6 NRN1L CYP20A1 LGALS1 ZBTB26 RAB21 ZNF346 BUD13 TBX2
DYNLRB1 RIN3 SOHLH2 CETN3 PRPS2 HECTD2 ABTB1 LAMA1 TDG VASP ADAM23 NTF4 ZNF774 TBC1D31 BUD23 B4GAT1 RPP40 NTHL1 HIPK3 XXYLT1 SAFB2 ACY1 UBP1 KDM1B C1orf53
KGD4 INO80B TXNL4B ZNF567 TTC23 SLF2 ACADVL CENPK GCFC2 RTN2 GOLM2 LRRN1 SAMD13 DYNC1LI2 RPRD1A BTBD1 OPLAH UBA3 GABRB3 GSG1L MYO5A PHC3 SAT2 AKAP10 TMED10
CCDC148 INTU ZC3H12A AGPS MLC1 TLR3 SPRTN TRAM2 WASF3 RNF182 PSMD12 MIB1 SNX30 PTPN12 FAM227B FGF13 WAS SELENOO XKR7 MICU3 LSM3 TIMM50 DNAJC6 KMT2B CELSR2
OSR1 VPS4A TTLL12 MT-ND1 ACADL SLC25A30 GALK1 MAP3K12 MGA GLS KCTD16 GPHN RNF207 PHKG2 CLDN7 UNKL CHAC2 SF3B2 PRSS12 FBXL13 TUSC3 CAMK2D SNX29 OST4 BRIP1
TUB AP3S1 ALAD PRKRIP1 DCAF11 TMSB15A SCLT1 FAM120A PALM2AKAP2 CENPI COL4A6 PRSS27 CNTNAP3B EDNRB MROH1 USP40 ZNF572 MAP3K11 PODXL2 DIS3L SLC29A2 UBE3C IFT43 PTCHD4 DENND10
SLC46A3 PRR36 IGSF1 TACC1 CYP27C1 BRAT1 TMEM216 H2BC4 TOMM6 STK11 ACKR2 DKKL1 RPL29 CCDC110 TSNAX NUP54 FBXW11 ATG13 GOLM1 SEMA6A GPR156 SLC27A1 TCF7 PEX7 RIMS3
ZNF627 HDGF PI4KA EIF1B NRXN2 EEF1D BORCS8 INHBA NTPCR STXBP6 AIG1 FBL PJA1 RPL18A DOLPP1 SLC52A3 FLT3LG OTUD4 FER PANK4 ARHGEF40 NDUFC1 TWNK SCAMP2 PTPRR
ANLN ZMAT3 ING3 CASKIN2 C1orf56 ALG8 SLC25A32 SLC12A2 ARL2 LARP4 HADHA INTS9 EDRF1 CCDC194 KAT6B PDE10A POLR2F PYURF ERG28 ROCK1 CALB1 CTBS DNAI4 SNX22 RBAK
ZNF45 SLC35B4 CTC1 GRID2 LAMB1 COA8 KATNAL2 HYPK ITGB3BP CCDC174 TMEM18 CFAP300 MBNL1 POMZP3 JPT2 IRF8 MACF1 PI4KB TFAP2A SDCBP2 ERICH6 ABHD6 IFT22 DDX59 PHF19
SBNO1 ICE2 GSS SPON1 C8orf48 ALYREF ATXN7L3B TIMM23B LIN7C GPR162 PTCH2 TRPC4AP SPATS1 OXCT1 RNF6 OCIAD1 SLC31A2 HTD2 RABAC1 ZNF468 CLDN4 SELENOF CCNY HELLS TTC32
DUS3L CAMK2G CALU PRIM1 DDX17 CDH1 TNFRSF1B NPRL3 AKR1A1 FKBP1B RTN4IP1 ACAT2 ARPIN-AP3S2 ZNF256 C1GALT1C1 HMBS TPGS2 TMEM267 KITLG ZNF470 MAN1A2 USP51 SNRPF PFKFB3 EPC2
LMBRD2 RNF20 BCL7A SECISBP2L ALG12 SLC6A8 CLPP HK1 GPS2 RGS16 TMEM97 FOXJ3 SLC9B2 ATP1B1 PRR13 TRIM52 CRLS1 CMTR1 GLUL ZBTB41 ADD2 MLLT3 ATF3 MCFD2 HLCS
CNNM2 GRN POLR2J3 RRP36 SDK1 TRIM37 H4C1 MSH3 OTUD5 SLC35F5 DAO ANK2 B3GNT8 GDF11 KANSL2 SRD5A1 MIER3 UNG NUDT13 SDHC TMEM168 SYN3 VWA8 DOCK3 TRMT11
CYB5D1 GEMIN7 SEH1L CD44 IFFO2 PDCD2L LHFPL1 ZNF286A SEC13 RHOG PHETA1 RPS8 ZNRF2 KIDINS220 SFXN4 MAPK10 COPA CRYBG3 ZNF267 GTF2H5 CHN2 TRMT61B TSPAN31 MCL1 KCTD3
SART3 OGA PLEKHA3 USP28 CDKN1B ENAH NOL4L RBMX ACAP2 RFT1 ADAP1 ZNF677 ANK3 SRSF10 NBPF9 DHTKD1 RNH1 VARS1 OCEL1 TYW2 PAN3 FEM1B CNEP1R1 TMBIM4 UCHL1
MUS81 KAT7 NEIL2 FREM2 PLOD3 PRPF8 DENND11 EI24 PARD6G YOD1 HIPK2 LGR6 STAP2 RPL36 QRSL1 ACAT1 GAA CA14 HMGN3 RALGAPA2 PLEKHB2 HIVEP3 AADAT MAFF TBC1D13
GLYATL1 RNF225 BRCA2 DISP1 S1PR3 WDR1 BCL2L11 PRSS16 PKNOX1 ZNF555 PNPLA3 CAMKK2 SNRPC SIN3A WDR11 INSR LRRC57 HHIP HSPA1A RASSF10 CTTN CCDC32 MRPL43 CHAMP1 BET1L
RGS1 ARHGAP20 LRRK2 ZNF529 TGDS LY75 RIC8B PDLIM1 LEKR1 RUVBL2 FAM171B MORN4 PPAT IPO9 TMEM134 VTN DHX35 TNPO3 ZNF738 PRKCD SMYD5 PRCP HS2ST1 POLR1D MRTO4
DIRAS2 EFCAB6 EIF4EBP1 MID2 ABHD8 WDFY3 HSPA2 NCAPG2 ZDHHC24 FIG4 THY1 SLC2A9 DOCK11 PPOX DERPC SLC25A17 HSPA13 CA13 ELOVL7 EMC10 DDX60 ZNF235 ZNF219 ACOT13 RPL17
DCAF12L2 CCDC40 ODC1 RCC1 CFAP418 STK25 ZBTB6 RFESD TXNRD1 IP6K1 ZNF816 FBXO4 CCNF RRS1 TUT4 STUM SHMT2 HARBI1 MTHFD1L SKI SPEG ODAD3 BORCS7 SNED1 SMYD2
CORO7-PAM16 SP3 OSBPL11 CSAD CILP2 SLC12A9 ANKRD9 PLXND1 DOK6 DCUN1D1 CRPPA NOTCH2 PLCL2 MINDY2 LAPTM4B OSBPL1A ABI2 SIAH1 SYNPO C17orf58 RFC1 IRX2-DT ZFP30 TBC1D15 TPST1
MBOAT7 ADAM22 HS3ST4 RPS11 PDLIM7 PPM1G AFG2B ZNF425 DPPA2 C4BPB ATP6V0A1 ABHD16A ZNF700 SLC8A2 ZNF184 ZNF630 AP3S2 WIPI1 ORC1 ATRIP TMEM14B ZNF561 ZNF724 ZNF749 MCRS1
LYNX1 PELI3 RFXAP PRMT2 BAHCC1 TSNARE1 ZNF416 ACBD5 RTF2 CEBPA ZNF443 SMIM30 SRSF2 ALDH3A1 ST8SIA4 TMEM39A RAB32 MLX BMERB1 TLR5 SPAG9 MAP2 TCF3 ANKRD31 ARFGEF3
TK1 MOSPD3 LIAS BBC3 DCTN6 DUSP22 ULK4 SPATA7 VPS52 MDP1 ST3GAL2 DPEP3 VBP1 MAGT1 DUSP15 CCDC97 RABGGTB C19orf44 DAPK2 ZNHIT1 HLTF PIN4 RPLP2 TRIP12 FASTKD4
NUP42 ST6GAL1 ASXL3 ESYT2 TIMM9 HES3 MAPKAP1 TMEM182 DPY19L4 DCLK2 PGLS ANXA7 PLEKHJ1 TLL2 GSK3A REV1 PARD6A GAPDH OSTC TFDP2 CEP57 DDX19A FTO DDX3X RALY
NPHP4 MYADM CPEB2 UNC79 SF3A3 LRRC45 APAF1 HARS2 ZNF483 ZNF404 EIF2AK4 SRPK1 CDKN2AIP PPARGC1A P4HA2 AKAP8 ASTN1 SPTSSA DENND2D DYRK4 HEYL RMDN2 TBC1D19 RPS6 DLGAP4
XRCC1 SLCO4C1 BCORL1 SPAG1 DCAF7 FAM169A A2M SMPD1 XPA TCEANC2 KIF11 SERPINF1 GOLIM4 DHFR2 DRG1 BTBD2 PSMC4 DBNDD2 PRELID2 PER1 TSPYL2 AUTS2 GDPD5 EMP2 FBXO33
LAMTOR2 GPC4 THUMPD1 PSMD14 HYDIN PLEC TWSG1 NCKAP5 EPDR1 RIT1 STUB1 AVEN GMCL1 ATP23 VPS50 KIF5C MANSC1 VAMP1 SLC23A2 PAIP2 PICK1 ZNF566 TNFRSF10D PSMD7 UBA2
CRTAP KNSTRN HSDL1 NXT2 ZNF485 DUS2 RAC1 RAP2B FANCM FBXO30 AHSA1 ZNF699 UBTD2 RPS24 COL10A1 ZNF585A ZNF770 FAM86B1 GRAMD4 PARP6 SHKBP1 OLFM2 THOC5 ZNF568 SIDT2
WRAP73 TMTC2 PACRGL AGFG2 AATF ABITRAM NRG2 C10orf67 CRTC1 JAKMIP2 QRICH1 TTC7B STMN2 CHD7 SLC68A1 UCKL1 ZGRF1 RAPGEF2 EZH1 RALGPS1 RAD51B KCNJ2 MED22 ZCCHC8 GPR63
HEXA KDM2A LRRC3B EIF5A2 WLS TCIRG1 SYVN1 RPA1 ELOC SKIC2 CYP51A1 S1PR4 PPM1J NAPG ATP8B1 C9orf78 LRP11 PTRHD1 BTG1 BICRA TPM2 SP6 TATDN3 PYROXD2 MAP3K21
CRYGD ADSS1 LDLRAD3 CLSPN TCOF1 ACTR6 ATAD5 HIC2 EDC3 SREBF2 STXBP4 CNTLN KCNIP2 MED8 HDDC3 KIF22 TIRAP WHRN SPOPL TOP2B CA9 HLA-C USP35 STIMATE KLHDC10
SMAD3 FREM1 SPOCD1 PON2 KAT6A TMEM258 APOBEC3D NGLY1 PPIL2 XKR5 SLC9A1 MYL6B ADAT2 APRT LCAT TOMM40 RBMS3 DRC9 TARS1 MCC GNAO1 TCEAL9 CCNJ BPTF PRDM10
SLFN5 SLITRK1 ARPC4 RPL22 TRIM16L ZBTB9 LYSET RNF138 RINL ERCC2 TFB1M MRPL30 LCMT1 EIF2B3 ZNF280C FAM43A AMOT SLC49A3 ZNF106 FAM3C RAMAC ARHGAP23 ZNF697 SOX5 LPAR2
MORC3 SH2B3 ELK1 USP7 TMEM222 SH3BP5L TMED1 PEX11B TBC1D2 ERMAP CYSTM1 ZBTB8B KAZN UBQLN2 RAB3GAP1 RDH10 PCMTD1 LHB SLC43A2 FBXO25 PCGF6 CBX4 GPD1L PRKG2 TMEM50A
LRIG3 SPATA17 DCK GTF3C3 HSD17B14 PCSK4 SLC35D1 NUAK2 ATP6V0A2 PTAR1 ERCC1 SUSD6 FDFT1 TMEM117 RBM25 TRMO LRP5 FAM117A ENTPD4 TRMT9B CLASRP NDUFB4 DNAH11 BST1 TAOK3
PLPP5 MANEA GCC2 POU2AF3 UQCR11 PHOSPHO1 CCNL1 ZNF764 OAZ1 POC5 ACAA2 SDHA SLC2A10 HNRNPL EDEM3 ZSCAN25 TAF10 NETO1 RAI1 ZBTB1 ABHD1 B3GALNT2 PLK1 AGA CLCN4
PGM2L1 ARHGEF2 TRAP1 INPP5J TBC1D24 C18orf54 IPO7 HTATIP2 TSACC RAD23B VIRMA LAMTOR5 ATP6V1D DVL1 PPP1R1A SF3B5 TPP2 ENDOD1 NABP2 SUV39H2 PPDPF SMIM8 CCM2 C1QBP NFIA
CDK4 SPTSSB DCAF16 RNF180 AGBL5 APLP2 MATCAP2 SPEF1 HSP90B1 TBC1D22B DHRS7B RBFA BCLAF1 GET4 AAAS INO80B-WBP1 DENR PGPEP1 FAABTP USB1 KLHDC9 GABPB2 CIMAP3 ZNF554 ABHD13
UFD1 AMMECR1L DCDC2B ARHGAP11B ZNF484 CRIP2 ERC2 CCDC157 ZNF433 CHRNB2 NSUN6 PPA2 RAB40B TSC22D4 SNAI3 ADHFE1 ATP6AP2 THOC1 LDB1 GINM1 EPHX4 MTCH2 CRIPTO CHMP7 TRIM6-TRIM34
NUP62 LAMC1 LEPR ROM1 USP4 ETFRF1 NDEL1 ZNF221 NDUFV2 GTF3C6 RNF146 HPS1 NRIP3 FSD1L ZSCAN32 MAP2K2 SLC30A9 TMEM37 LRRIQ1 ATP2A3 PROKR1 MRPS30 AAMP AMOTL2 C11orf71
ADARB2 SPMIP4 RSRP1 PSMC6 ANKAR PPIE MIS12 TBX15 GREM1 LMNA CENPA PPIL1 ZNFX1 LSM6 PTGS2 NOXO1 SETD1B ARMC10 METTL2A POGLUT2 TVP23A SRF CLVS2 WHR1 GAS7
BRINP2 SLC9B1 SRA1 HIF1AN TFB2M PRPF39 ATG10 DBP SLC6A9 TRMT112 VCP SURF1 LPP EXOC4 SEMA4D PBX1 MEIS1 ZFP36L1 SEC63 SLC35A1 LRRC47 BBS1 SOX7 MAVS SMARCB1
ATP5F1B TRIM71 CARS1 ST20 C2CD5 CLOCK BCL7B FASN ARL2BP MRPL24 EEF1G RADX RFNG HIGD1A SFT2D3 SALL4 MUC3A FRRS1 HSD17B8 DERA SPINK9 VPS51 GDF1 NIPBL GMPPB
ANKRD13D UBOX5 MCM8 CAND1 FAM229A RTL8A ZNF616 DCAF6 LMBR1 BRD10 COQ5 BRF1 HAGH CCDC86 GPR20 USP8 DYRK2 EXOC7 NOTCH2NLA PIGBOS1 EHD3 SLC16A14 MRPL53 OSTM1 PCID2
RNF227 DEXI GCAT IRGQ PSME1 METAP2 ZC3H18 MTMR3 ABCF2 RNF157 RANGAP1 GNAI1 PIK3C2B ZNF408 CLINT1 PCDHGC3 RGS17 MRPS35 BBS2 ABCB7 NEK8 CBX7 ZNF564 PPP2CB ANGPTL2
LHX4 TRIM17 TMEM268 TANC1 BSN KPNA1 HMOX2 DGKI TMF1 MDFIC STARD9 ZFAND3 TCERG1 CAST N4BP2L2 ADISSP ZNF32 ECT2L OSBPL10 NUTF2 PRKD3 MECP2 KLHL3 FAM168A MET
TSC22D2 RNF220 CCT6B HOOK1 FRYL APBB3 ZNF800 ANKRD33B ABCA7 PPP2R1B SKAP2 EXOSC5 GORASP1 RAPGEF6 SH3BGRL NAA30 SLC36A4 HAUS6 NKAIN4 MKRN3 ADAMTS6 PTGR3 INO80E LBHD1 ZIM2
CLCN6 H2AC6 TEAD2 MXD3 CFLAR CCNE2 WDR48 DTD2 RFC3 FIGN RPRD1B CDCA7 ZNF268 NOM1 SOX3 ZNF302 TNFSF13 CD55 COL6A1 ZNF593 SERBP1 SH2D2A FBXO16 AP5S1 CPLANE2
DGKB SACK1B TECTA TUBG2 MBD1 CPSF1 ARHGEF18 RSL24D1 PSMB7 C6orf120 KPNA2 NAGPA TASP1 SCMH1 PROSER3 MSH4 GLRX2 MOSPD1 ANKS6 WFDC3 KAT2B BCHE CDK5RAP3 PAMR1 TBXA2R
XRCC2 SEMA5B COMMD3 HOMER3 WDR33 RAD9B FAM222A UQCC6 RPL37A CPSF6 CRIPT DLX3 YIPF1 SLC25A46 IDUA RUSF1 KCNQ2 SPRY4 NAP1L4 NMD3 SLC39A6 EIF2B1 RDX BTBD7 KRAS
SCARA3 ALDH18A1 MRM2 SLC71A3P CACTIN PPP1R3G TPST2 VCPIP1 SAP30BP ABCE1 SMAD2 LCMT2 PRICKLE2 SLC22A15 SERPINB1 EOLA1 RASL11A TBCD MT-ND4 HSD11B1L BRPF1 ZBTB24 ZNF426 ZNF225 MDGA1
CYB561A3 ACSL3 ABCD3 KIAA0040 VDAC2 GPRC5B ZDHHC20 HCFC1R1 MTA2 PGBD1 PDE7B SLC25A12 CCNJL RBMXL1 CCDC107 TRIM5 QTRT2 ATM IGLV6-57 TCF4 TENT5D RPL9 SIVA1 NR1D1 CEP128
NPTX2 TBCA CSGALNACT2 NES RAD17 DIMT1 PHF1 PLAU MED29 ZNF621 DIXDC1 LRRC23 METTL13 LANCL1 GTF2H4 COX14 GLYCTK CENPO DSC2 BSPRY MAPK1IP1L PSPC1 SMG5 ABCD1 DTX1
EP400 SEC61B POPDC1 NOL12 GPATCH4 RBM19 CSNK1A1 TMEM121 RNASEH1 COL25A1 DCTD NASP C18orf32 RABIF CASD1 ERCC6 GTPBP2 NUDT9 ATF6B NDP D2HGDH EPB41L3 CRACR2A PIAS3 MMADHC
ANKS1A ZNF70 PLGRKT MAPK13 GNL2 CLN6 AMDHD2 MTF2 ZBTB5 PLTP C2orf76 UBL7 SAC3D1 EGR2 ZSWIM3 AASDHPPT MAP3K4 MSH2 TMEM201 ZNF780A SRPRA TRIM35 ATF1 COL26A1 NDRG3
YARS2 ATP2A1 PLRG1 PAX6 POLM SECISBP2 TMEM167A SAP130 TBC1D9 NEMP2 IL17RA MGRN1 OGDHL CHPF2 PSMA5 GPD2 IFNLR1 ROR2 RPA2 MYO15A DBNDD1 SNN GPR137 CC2D1B DDX20
ZNF33A CTDSP2 CDK20 SLC38A6 HMGN1 MIPOL1 KCTD7 ARID1A ARHGEF26 RAB24 ZNF85 VPS54 CKB SIPA1L1 EHHADH EPN1 PDLIM2 HMGN4 NFYC KHDRBS3 C2orf72 CYP26A1 MACROH2A1 ACD TMEM33
VPS29 RARS2 DPAGT1 TRIM2 SLC7A5 WASHC5 DKC1 DET1 BCL2L2 KDM6A CTU2 PNMT TAF6L GLIPR1L1 ILDR2 MAP3K7 ATP6V1H SMDT1 SPP1 UBR3 PLA2G7 TMEM230 FAM228B FOSB INAFM1
ZNF732 ZNF333 GPHRA ASXL2 MTTP RFX4 LDHD ANKRD10 PRPF40A PTPN9 KANSL3 EIF3B PSMD8 CCAR2 EXOC1 NEXN FAM53B MTHFD1 CMAS ZNF626 RBM48 MRE11 PSMA3 MICALL1 U2AF2
EIF2D DNLZ PRKCG EFHC1 GRWD1 RGL3 TMEM256 CEP120 RPS13 RBSN YIPF4 THAP8 GORASP2 CARD8 ZNF236 TMEM41B RETREG3 SLC25A26 KIF21B IRX1 GLO1 MPPE1 LAD1 UBE3D PRRC1
HENMT1 KCNAB2 ZYG11B TTLL4 PDXDC1 PCDHGB4 MAST2 ATP5PD BCOR AFF4 OSGEP DDX5 NUDC PLSCR1 ADRA2A PSCA PLIN3 SLC35E2B LRRC20 APTX FLVCR2 GRM3 NIF3L1 OPRD1 AKAP7
HNRNPUL2 ZFPL1 LEMD1 REC8 ITCH COLEC11 EHD1 ZNF451 ITGA3 IRF9 PTRH2 ANKRD24 FBLL1 BRD4 XPO1 PPIB SLC75A1 ECPAS PTGES2 FAM162A SLC26A2 LPIN2 MEAF6 F11R EHBP1
RARS1 ERCC5 PABIR2 SKP1 STK32B GADD45B MAP3K20 XPO6 WDR75 PRKACB LATS2 COX15 DNAJC3 NUP107 ACTR10 BAX POLI ANKRD13C SNX9 TCP1 TCF15 PRKAG1 KLHL2 KLHL35 NBPF12
SLC16A3 ZSWIM9 ORC4 BCAS4 SLC12A7 HUWE1 TXNL4A PRUNE1 ZNF30 CUTC TOX2 ZNF862 FBXO22 PYGL SLIRP-OT1 MAGI3 TSGA10IP TEX30 DPM1 SEPTIN5 STC2 CTNNA1 PDP1 GRIK5 ART5
C2orf42 EIF5B HSD17B11 ZNF548 CYP39A1 ZNF155 PHRF1 ERP29 HAUS8 TMEM11 GNPTG NUMA1 CASKIN1 TSHZ3 CCDC127 RPL39 POLK PLCG2 FBRS CCDC169 PSMD10 FITM2 GATD1 CEP83 CRIPAK
NUP43 DGKH POLE SLC22A5 MBD3 PDLIM5 BCAR1 C9orf40 CDK19 LPIN3 STMP1 MARCKS UTP3 CDR2 SRRM5 PGBD3 NRSN2 SLC7A8 EIF2B5 BMP1 ATOSB SLC35F6 IMPACT GZF1 TIMM29
IL20RA RBM14 MAP4K3 TRIM11 PRDX4 RABEPK NAA16 MRPL12 LLPH ZNF607 CUX2 TP53TG5 FRS3 CHD4 AEBP1 API5 HAP1 IL5RA ATP2B1 DYNLT2B ABCF3 RASSF8 SET SNRPA1 TNNI3
ZNF668 ST6GAL2 RTF1 SPX AKAP1 PLPP6 ZNF2 NMT1 ZC3H7B ZNF804A KLHL20 TRIOBP ELOA SERAC1 SCG5 ZNF675 NEK6 POP5 PHB2 ALG3 PTPRE CA11 NAT14 E2F2 PMM2
TUBA1A TP53I13 ZNF579 APOM NEUROD4 CEP20 RPL3 ISYNA1 MPV17 SMC5 CNTD1 HAS3 ITGB1BP1 CSTB DMKN ARMC8 CEP63 CLK1 LINC02693 CIPC NLGN1 ZFHX4 REL PTTG1IP FMR1
AGL ARHGEF11 PHYH MRAS RHCG COX8A AGK ZNF544 SPTBN1 ZFPM2 FAHD2B PGK1 FAU NELFE SYT2 PPP2R2A PLEKHA7 RNF149 TTC21B RPS3A FYB2 SCRN3 KAT2A PRMT9 SOCS4
GSTA4 CDC42EP1 SOX13 STXBP1 BAIAP2 ID1 ZMIZ1 ZC2HC1C ARPIN BMS1 SERINC2 MKNK1 TRABD2A AFDN NAT10 FZD7 KIAA1328 EXOC2 FSAF1 RIPK4 MAST4 RNASEL MMACHC USP25 ZFYVE16
TMEM63A RCHY1 PEX16 ARL6IP1 POM121 DGKA RYK WDR5 SQSTM1 SORD KCNH8 RAB6A GGT7 DENND2B NFKBID GUCY1A1 UBTD1 DLG4 TNRC18 ZNF692 MGAT2 IGFBPL1 FRMD8 PSMB4 PAX8
PCF11 CCDC39 RNF213 CARMIL3 VIPAS39 TIFA RCBTB1 ZSCAN23 CKAP2L SNX1 GABBR1 CFAP210 ZNF287 STAMBPL1 ZFYVE1 MIR1915HG PER3 KCTD10 XPR1 GGA1 MAN2B2 EED PNCK RWDD2B IL1R1
RAB5A TSPAN9 IGBP1 FKBPL PCP4L1 WDR82 CDK17 NLN NTNG2 ZNF674 CLDND1 RAB9A TSPAN33 MAT2B RNF187 PLA2G15 PRR15 NDUFV3 NIPSNAP3A POMP ARF5 L3MBTL2 HEATR6 PALD1 HERC6
VASH2 DOP1A SLC4A11 GET1 RTN4RL2 QRFPR GLA TESK1 TMED8 RLIM OPCML DLGAP1 MTA1 NSMCE2 TMEM38A PLEKHA4 NAALAD2 AMBRA1 SSRP1 EVI5 RSBN1 FZD9 NRP2 METTL17 PIP4P2
ZFP28 C22orf23 BIRC5 MRPL20 PLEKHF2 ITGA2B BCL9L STARD10 GFER DENND2A ATAD1 LZTR1 AXL ARFGAP2 EGLN3 MPHOSPH10 ZNF69 KCNN1 PIK3IP1 SARM1 CNNM4 CFAP161 TELO2 RASSF1 SLCO1A2
ADAMTS3 VPS18 THSD4 OGFRL1 RAD51AP1 FAM89A HDHD5 GPM6B ZNF654 CLTA TET2 NR1H2 TMEM215 MTURN METAP1 TOR3A PSMD9 MSX1 PVR B3GALT2 POLQ CSK ASAH1 NMNAT3 RMDN3
TMEFF1 RBBP9 ZNF624 DDX25 MARCHF6 CHRNA7 H2BC26 NFE2L1 NCOA1 KCNMA1 GPR176 MANBA TTLL9 HERC3 NEURL2 UGDH CGNL1 PSMB10 CWF19L2 TTLL3 PSMD1 SERP2 PPP2R5A CBX2 CENPQ
MYO9B UACA RXYLT1 DYM DHCR24 PITPNB GCSH TM9SF4 HNRNPA1 PDE7A SLF1 COX16 FAM161A BCL2 TRABD ERO1A FBXL7 PRELID1 C2CD4B MTCL3 NPHP1 EEIG1 PPRC1 SERINC1 ZC3H14
MRPL32 NRROS UROS WDR45 HIP1 CHURC1 EXOSC4 GRIPAP1 PLBD2 GALC DNAAF8 ACTB FOXO6 ULK3 ANKS3 DNAJC14 NYAP1 ATF5 SFTA2 ANG FKTN REEP2 BNIP2 SBNO2 OLFML2B
FAM13B FHIP1B JAK3 ZNF562 KLHL27 PTS NLE1 BDKRB2 ZC3HAV1 CDKL1 ASDURF CNN1 TSHR GTF2E1 CDC42SE2 ACYP1 HEXD DNM2 FBXO10 ZNF205 WIPF1 FAM20C NRG4 MRPL39 DLAT
G3BP2 GPN1 LARP7 APBA2 UBE4A SSH1 ARMC7 MBLAC2 SALL2 SAMD3 PLD3 FOXM1 ARL8B PPP2R1A TMUB1 MYH14 FAM149B1 ADAM19 RNF167 RIMOC1 GLOD4 KREMEN1 CALD1 PFAS ATP1B3
PDGFRB RNF7 TXNDC5 C6orf52 ANAPC4 SOCS7 BKGD CATSPERG COQ8A MIDEAS ZNF786 SESN1 PARP12 CEP192 SSR2 NAA10 GJA1 FRZB C14orf39 NHERF1 BMAL2 ARNT FKBP1A KTI12 PSMD2
RWDD1 DPF1 TMEM86A RBM8A IRF2 VPS72 IMPA2 TGOLN2 CDC42BPB DAB2 THSD7B RAD51C BTN3A1 OPA3 NDFIP1 KIF5B GOLGA2 PHOSPHO2 HIVEP1 FANCD2 TBC1D22A AP1AR HS1BP3 GPKOW TTC17
KDELR2 DHX15 GAR1 GMDS TSPAN10 ADAMTS5 DHRS4L2 AAMDC GLIS3 RBM4 SYT11 GSPT1 ADK PGAP1 TMEM129 TIAM2 MAEL EXOG GSN C20orf96 RGMB TKFC CD300LG BNC2 SEC14L2
IFT172 GALNT16 DYNC1LI1 CXADR HPS3 DTWD2 BPHL FOXO4 GPANK1 ISG15 PMF1 FAM76A RASL11B MMP17 PPP2R3B RHBDD3 ANGEL2 RPS26 ZFR PPARGC1B SPG7 LACC1 GMNN CENPB ZFYVE21
CEP164 MLH3 ATP13A1 SMURF2 PDHX PIN1 TM2D2 ZNF248 SPICE1 GAB2 CAPZA1 OTUD1 GSDMD FGGY FAM114A1 LIFR NDUFAF2 LTA4H NDUFS5 TMEM237 ARHGEF6 ZNF14 ZNF784 RTRAF NECTIN2
SOX8 SYCE3 LAMB2 PDPK1 MCRIP2 STAT6 TRMT13 NHSL1 MRPL9 THRAP3 RSPH6A GIT1 ACTG1 H2AC20 FAM114A2 PABPC4 NLGN3 CREM C1QTNF3 BSDC1 GPR143 USP13 CHD9 EIF4A3 SEC24C
MTERF2 ZNF232 TTI2 TADA3 KRT19 DNAJC13 REXO1 TXNDC15 UHMK1 PAFAH1B1 SLC25A14 THAP4 NAPB ZNF837 YPEL5 TAMALIN ZNF502 TUT7 KIF12 HDAC4 ADGRF3 B4GALNT1 HNF4G DIPK2A POLR2I
ZMAT1 RGS9 KBTBD12 NAA60 SLC38A2 LMLN ZBTB17 MIER1 HNRNPA2B1 ELMOD3 GANC RPL27A MPP3 ANKRD60 DDOST PPP1R15B PRCD EMC7 ETNPPL AKAP13 EPHB2 TAF1 YTHDF3 SRRM1 OTX2
LDB2 DNTTIP1 COL18A1 PLEKHG4 SYT7 GEMIN5 PRRG4 CASTOR1 DCBLD2 SLC25A6 ZNG1E CACNA1E SENP8 SEC61A2 NDUFA9 STRA6 RGMA AGPAT5 LIPA LRRC37A3 VTI1B WBP11 NDUFB10 HAVCR2 GFOD2
PRELID3B CDCA4 CWF19L1 RUBCN POLDIP3 ZNF385D INTS13 SNRPB2 ALKBH1 HJV SEC61A1 FAR2 SSBP1 PRKCA ADAMTS12 C14orf119 KLF7 NKTR RLIG1 SLC35A2 ZNF66 NDUFB5 SPEN ZNF721 ZBTB3
TMEM39B CTXND1 RNF145 C2CD3 ATG4A PCYOX1 LAMTOR4 DNAJB14 GDAP1 ETV1 SDF4 KLHDC4 CROCC PPFIBP1 RAB7A AMACR EFEMP2 SBK1 FBXL3 TPPP WASL LRWD1 RPL18 CDHR2 SWT1
MAN2B1 B3GAT3 CBLB TXNDC17 ATP1A1 FOS TFPI2 HEXIM1 SPSB2 ELP4 RUNDC3A RALGAPA1 MMRN2 SNRNP70 UNK STIMATE-MUSTN1 DYNC2LI1 SEZ6L2 C1orf52 CHAF1A SCAMP1 RAB31 CENPS-CORT RIPPLY2 CHP1
ARHGAP29 RPS14 NPPC ABL2 WDR53 GMFG GNPTAB SP100 N4BP2L1 ATAD2B MRPL55 ATAD3A IFT20 FUNDC2 CACNA1D LETM2 DKK1 TRAPPC2L GPR173 CDPF1 NUDT18 KCTD5 SIRPA SPC24 SV2A
CPNE1 ZNF329 PHLDA2 PDE4C LIMA1 CDC25A SLC39A3 GATAD2A GMPPA P3H1 EIF3L MOB3B MSRB3 NUDT19 SNX5 PCDH11X PKN2 HDAC6 IL11RA THEMIS2 CTDSPL TMUB2 CBLC CNRIP1 NIN
RESF1 SEPHS1 NAA38 CCND3 TRAPPC13 TRIM47 C8orf88 ANO3 RIPPLY3 RBIS SPIN2B UBL5 FOXN2 ABCB4 UBE2M MRPS7 APOB BRICD5 TMEM213 GCLC UHRF1 AP1G1 IGFBP2 SNURF AMPD2
FARSB ZIC4 PHF8 GLI4 IFRD2 ARL13B FAM76B WARS2 PID1 TEC SRFBP1 FLYWCH2 FRY VSIR ANKRD39 IDI1 FH PDE4B DPF2 ZMAT4 KHDRBS2 RAB29 RAP1A ASPH MACROD2
CC2D2B PAN2 RBX1 RHBG PPP4R2 UBXN7 GFRA2 ATCAY PLPPR2 JMJD8 ZDHHC7 CDC42BPG BABAM1 MAPKBP1 EDIL3 HASPIN CEBPZ DLGAP5 NECTIN3 OTUD7A NDUFAF4 HS3ST3A1 ADNP RFC4 COX17
STARD7 RPN1 SH2B1 ZNF160 BUD31 RBCK1 IFT54 CATSPERE FGF20 CARINH KSR2 AIMP1 MEPCE ZBTB38 TFAM SP1 RGS4 CBX3 ZNF473 ZNF354C STOX2 RPL10A ST13 BBS5 TMEM178B
SNX32 OARD1 WARS1 FOXI3 DPH2 NDUFB11 YIPF2 SLC38A7 THYN1 ICMT GNAI3 SEC14L5 MARCHF7 IDNK ZNF772 RILP MYBL2 LGALS3 TMED7 NKRF PAIP2B IL17D KIF27 DTD1 ZNF260
SLC20A2 UTP20 EFHD1 RER1 MMS19 ZNF148 ZNF92 PDE3B IFI16 FAM171A2 TENT4B ANO10 PTPRK CHCHD5 MORC2 TMEM186 CASP2 GGA3 PIP4K2B ATP6V0A4 ZNF112 KANK1 RHOT1 SLC49A4 TMEM135
PRELP TRIB3 LRRC42 LAMP1 OXSM IFNAR2 CCT8 STOX1 TGFB3 PATL2 GREB1L EEF2 GCLM NCK2 ZDHHC9 USF2 SRSF3 MAP1LC3B CHMP1A PTTG1 DCLRE1B FBXO42 UBQLN1 FHL3 MRPL37
MRPL15 TIAM1 PEX11G AKTIP BCL7C TSLIG1 WDR93 CCDC30 XYLT1 ACTR3 CIP2A STRN4 RPSA ECE2 MPP2 COMMD4 BTG4 GTPBP8 MTBP ATP5F1D SAMD8 NF2 GMFB RHOH PPP1CA
ZCCHC4 DEPDC1B PRDX3 SPATS2L PCDH9 GPC2 PXYLP1 TCF19 FLII FKBP15 B4GALNT4 GRK4 CCND1 NOL9 CTSL UBXN11 EPHB6 CNBP R3HCC1 ZNF391 ERLEC1 PIGU CCDC51 NOLC1 AKT1
PRXL2A FAM187A ZNF121 LZTS3 TRAPPC9 ALG13 HCFC2 RINT1 TTC39A NOC3L PSEN2 PRKD2 PSMA2 C9 ZC3H4 DHODH ARF4 GCDH ADARB1 KRIT1 ZNF519 TADA2B TP53INP2 FAM47E DAAM2
PRKCSH ATR LMOD1 NUDT16L1 GLRX3 GLTP CAPN6 MT-ND3 CHN1 SLC35D2 SYNGR2 PSAP ZNHIT2 ADAMTSL5 PCGF3 ZNF274 FBLN5 HHAT ARMC2 C9orf72 CDK14 IPO5 XKRX RAB11B CORO1A
MIEN1 PARP4 IFT74 WDR17 HDGFL2 NPHS1 ZNF362 KDM4B SLAIN2 RFLNA DNAH2 SETD2 HAPLN4 MTMR8 SNAPC4 DAPK3 ZNF706 MAD1L1 XRN2 NAPEPLD THSD7A PIK3CB CDCA3 PLA2G6 FBXO47
ALKBH5 SYNCRIP PCDH19 MRPS2 MED15 DOK1 KPNA5 CLIP2 PRIMPOL KCNJ11 PCDHAC1 SYPL2 MPHOSPH9 USP48 AKAP17A QKI CELF4 RMND1 TNFAIP3 SETBP1 CLCC1 ITFG1 TOMM20L RCC1L SLC25A28
FBN3 TBC1D32 AP3M2 GAREM2 FBXL20 TAF3 AURKAIP1 RNF168 GCNT2 ZSCAN30 PPP1R3E EPS8L2 CMTM3 TACC3 ADAM11 RPAIN IL18 CSNK2A2 MRPS6 FBLN1 PLEKHA5 IFT88 WWC3 MAOA NTAQ1
STIL CYB561 CRTC3 TIPIN ZNF614 FAM221A STIM2 SHF SMG8 PADI2 LPAR4 SBK2 COPB2 NLRC5 IKZF3 MRNIP ZC2HC1A CIAO2B CDKN1C ZNF12 FNIP2 SCO2 DPCD INIP LRIF1
CAPS2 SRRT DHRS1 RPL36AL NAA25 ZNF326 RAB34 PRDX5 ECH1 MTARC1 TCF7L2 NCBP3 STXBP5 EMC8 ZNF714 NBPF15 GIT2 PCBD1 NOP2 FZD6 HIRA TLNRD1 PDF POU3F2 STK40
MRPL50 SCYL1 DLEU1 ATP6V0D1 THBS3 BRWD1 C8G ADD3 ATXN7 SLC22A31 NUDT4B RING1 LIN7B LDAF1 BEND6 GALNT7 SMARCA4 IDH1 AVPI1 GOLGA8A EID1 EGR1 GOLT1B FAM120AOS CMTR2
CCDC121 TPRN HSD17B10 KCNQ4 WWP1 ZNF414 EML6 ZDHHC12 CEP290 KRTAP5-5 METTL9 EZH2 CHRNB1 CNOT10 ZNF141 SPHK2 URGCP LIPG NCEH1 ITPKB ATP6V1G1 ADRA2B YLPM1 CAPN10 TZMP1
ODAD2 SLC35B2 KIF1B NIPA1 WDR7 ZDHHC13 GPC1 AGPAT4 CDK2 STX16-NPEPL1 STARD8 ORMDL2 LAMA5 BEX4 FSD1 CHRNB4 DBI TMEM154 GJB7 INSM1 MRPS31 DEDD2 FOXRED1 KATNIP DNAAF5
PMAIP1 NAA15 PRKCE DNAI7 BEX5 CARD19 DLL1 SLC35C1 IZUMO4 MAPRE2 HILPDA SP110 HIPK1 TERF1 MYO10 RNF115 CLDN23 SON FUT9 HMGA1 METTL22 MTCL1 FSIP2 CNGA1 NUDCD3
CPTP PIK3R4 MYCBPAP EFCAB10 TFEB ZNF740 GGA2 RGS10 PIK3C3 FAM221B CKAP5 SNRNP40 TAF4B RHBDF1 PACRG NOVA1 HSPE1 RILPL1 NEU3 ADAM10 NCAPH2 IPO8 STAG1 SLC47A1 HAPLN1
SPATA2L SFMBT1 TRA2B FER1L5 PUM1 NUP153 POGZ PDE11A ZNF726 DYNC2H1 H2AC14 SGPL1 ATXN7L2 BAMBI PPM1N NGDN PHB1 ASTE1 BCKDK NPC1 AFMID CBL TSPAN15 CDKN3 ANO8
GADD45A S100A16 IZUMO2 ARHGEF25 POSTN KYAT3 UNC5B BTAF1 TTC3 VPS33A KCND2 TUBA1B PEX39 MID1IP1 LYST LHFPL2 PMEPA1 C5orf15 TXNL1 FGD6 SLC25A33 ZBTB14 VIPR1 DOCK10 LRP3
CD58 TYMP RB1 CCDC71L R3HDM2 NAV1 GALT FAM53C LHFPL4 ARID4B ZBTB22 PURB TMED4 SEMA3G KIF20A IGSF8 ECE1 SUPT7L C2orf92 POLR3A PTPN2 NCKAP1 ITPRIP LIPT1 MCF2L2
SS18L2 NRG1 STT3A ZNF875 TRIO SLC20A1 C1orf94 SIX4 C11orf98 HSPD1 C3orf70 ATP13A2 ZNF517 XTBD1 FAHD1 BAZ1B ZNF316 SYP ENO1 B3GNT5 DDX39A CADM3 FANK1 AP5B1 SLIRP
TMEM170A KLF2 CEMIP2 ITGA5 PGAM5 MIEF1 FNBP4 SSBP4 GLYR1 RIPK1 NCK1 MYORG MYL12B GNB4 KCTD15 MFSD1 H1-5 RPRD2 TACC2 RIOK1 DHRS11 ITGBL1 PDHA1 SUCLG2 DCTN4
PSMD4 ADA2 GULP1 DCUN1D5 FPR3 YTHDC2 IDE ZNF599 RPF1 SH2D6 MYC ZNF506 NFIL3 KRR1 CENPX PDCL3 FAM133B PLPBP ASS1 TRIM21 ICAM1 BMP6 TEPSIN PLA2G4B SSTR3
CNDP2 CENPBD1P MTOR DOC2A SLBP DAPK1 LONP1 CCDC6 TTC31 ZFP91-CNTF CCDC90B AP3B1 POLA2 ITSN2 JUND CCPG1 GABRG3 TBC1D20 ALDH2 SERPINB6 PSMD5 B3GNT2 VEZT ZNF48 RNPEP
KRI1 DNAJB2 MLLT10 HAUS2 PNPO SAE1 CSRP1 RPF2 EFCAB5 TPK1 ARVCF S100A13 PPARA DDX31 NBN MNT ANKRD42 CARMIL2 ZFAND1 ADCY8 PSORS1C2 PTCD2 EYA2 PNPLA6 ZCCHC14
PRKAR1A SIK3 TP53BP1 ADCY7 CFAP251 TIGD3 CYBA BLMH ALG6 RPAP3 DDX50 POLB H2BC14 CEP131 PARVB CCDC34 PCDHGB1 TANK DNAAF6 POLRMT PDIA3 ALG10B PDE6D TAF9B CDNF
MED7 NEK2 RPL34 DCAF5 HERC1 SMPDL3B NR2C1 PDK2 SLC29A3 NID1 ZNF513 CKLF HSPH1 PUS1 EPHA5 ANAPC13 SULF1 DHRS7 TMBIM6 PTPA SFR1 ZNF653 FAHD2A ELOF1 PLAA
MAP4 FAM131A ARSI ZCRB1 PARP3 CCDC117 PUF60 RBM15B MYLIP PPP2R3A STK11IP CLPB ZNF525 DCUN1D4 C4orf33 MAN1A1 TCEAL3 TAF2 PROS1 TRIM66 PPP1R7 PDGFC PTMA COA6 EME2
HGH1 XRCC6 TNNC2 SYNGR1 SKP2 HSCB FXR1 TATDN1 H1-10 ROBO1 GALNT6 EIF2AK2 STAM2 MSN UTP6 PCED1A SIGIRR MMP11 GAS1 GTPBP4 TMEM198 TPCN2 TRPT1 IFT80 RAB5IF
PLAAT5 LRCH1 RPP25L CIMAP1B ZNF793 PCSK5 WNK2 ATAD2 CFAP91 GRB2 MAPDA PHACTR2 PSME2 ANKDD1B TIMM17B RPL36A IFT38 RPP30 WRNIP1 SLC35A5 MAP3K1 HMGN5 WNK4 NOS1AP FBXO44
OCC1 PABPC1 ZNF789 TAMM41 TSLP PABIR1 CDC37L1 CHPT1 SLC43A1 TSSK3 PARK7 RTN1 KCNT2 MAK16 DNAJB4 GALK2 HMG20A MEF2D ENTREP3 NUDT8 PPP1R13B C1orf116 GCHFR FOXJ1 ANP32B
NSUN4 ATP6V1B2 FAM20B MPG DEF8 HMGCR NDUFB7 MOGS STAU2 NDFIP2 KLHL9 SPCS1 PPP1R37 SUPT20H LRRC34 MGAT4A RGS7 POLR2B TCAF1 TSG101 SASS6 PNP CHD8 LIX1L MTRF1
MIEF2 ZNF77 MLPH DPYSL2 ZNF177 PTGR2 MTFR1 HINT1 RAB2A PANK1 L3MBTL3 RSBN1L MERTK CACNB4 C2CD4A SLC4A1AP LEMD2 MRPS18A F3 MCM10 PIK3CD ZFP69 EPAS1 CEND1 WDCP
HNRNPH1 PRXL2C EGFL7 TOMM20 LPXN MSANTD4 DUSP2 NKAIN2 GLG1 SMTN SLC17A7 RHBDD1 ATXN2 SYAP1 DEPDC4 ZNF41 GAREM1 EAF2 ARFGAP1 OGFOD2 ZSCAN5A C1RL GATC IFNGR2 CAPN1
IKZF5 MED30 IKZF2 COMMD10 RPS6KA2 ABCF1 NAA80 CHIC1 GNMT UFM1 HTT MYO19 RIGI NDUFB6 RPS20 HIF1A CDK5 DDX27 GPR157 RAP1GAP DLG3 AGBL2 MYZAP CFAP43 FANCC
RYR2 H2BC9 RALYL KLLN TMEM205 GART SDSL FMNL3 ARL15 PAQR8 SCAMP3 PROSER1 ANKRD13A OLFM3 NEDD4L MYO1E ZNF207 TAFAZZIN HIGD2B GIN1 RECQL4 XYLT2 ZNF324 VSIG10 ZNF701
PAPSS2 AIP SLC35E1 CCDC28B NAP1L2 SAXO6 NOPCHAP1 TRAPPC4 MIOS DPH6 ZNF25 HTRA2 DFFB PRKAB2 ZNF28 ENO3 UBAC2 ATL3 CHEK1 SH3D19 TSPAN3 CCT4 EML3 POU5F1 MICOS10-NBL1
CELSR1 IFT27 RPL13 KCNH7 RHPN2 AKIRIN2 MBTD1 CCDC180 PTGES3 POM121C ASPHD1 PRDM15 PARP8 DOP1B CNKSR1 CDC45 AUH BDH2 HAX1 PGBD5 MTFMT TEX264 CCDC136 RNF212 C1orf122
DAB1 MAP3K2 CYP27B1 PLSCR3 TMEM70 H1-6 MCMDC2 MYBL1 VPS26B NDUFA11 DDX1 KIF3A ZNF823 NEDD9 AJUBA KIAA1671 KLF16 POLE4 IGLON5 USP33 IFT56 FADS3 SRRM4 CD164 COX10
FAAP20 KLF10 SDHAF2 TENM2 FSTL5 ST8SIA6 PGM2 CDK16 METTL21A PADI3 PRKACA SLC35B3 DNAAF19 CNPY3 SPDYC ZNF292 YJU2B PINX1 SUMO2 CACNA1A DCAF12 TROAP PLA2G12A MACIR WDR70
ELAC2 PMP22 SLMAP DUSP5 PLXNB1 NOP10 MGST1 VPS26A DEPDC5 AGPAT2 MRPS16 URB1 WSCD1 TP53 ZDHHC2 SPACA9 SMOX SLC30A4 MED27 EGLN2 LMTK1 GRB10 CLDN3 TKT MDH1B
LSM2 CNPY2 SNAI1 COQ3 UVSSA DBNL HES1 VKORC1L1 TRBV30 ZNF71 RHNO1 GFPT1 COG3 GNE ARL14EP HYI PNRC1 PHYHIPL TGFA CADM4 FNIP1 VASH1 ZSWIM6 CTSO RAB8A
ALCAM GRAMD1C TMEM184C FHAD1 WASF1 ASIC1 BRD2 GOT1 NEK9 PINK1 JMJD7 CMPK1 TRPC1 RWDD3 URI1 ZNF114 IDH3A ZNF625-ZNF20 TRIT1 TNS1 ZMAT5 MCM7 USP11 IGFBP5 VSIG10L
ASNS VOPP1 TEX2 EVA1A GPT2 C8orf44 POGK SDCBP NCBP1 GPR161 ENPP4 RFX2 UBE2F ENDOV TAX1BP3 GTF2H2C CHST4 LCTL VEPH1 CYB5R3 CHST13 RIC3 IGFLR1 IRS2 SLC16A12
ACADM SRCAP SP2 KCNC3 ATRN TFG ADGRA3 EPN2 POC1A INPPL1 ASAP1 NUDCD2 TMEM131 ACBD3 ZC3H3 TCF7L1 ZNF691
